Relations of Homo sapiens IFNB1 in curated interaction databases, through Pathway Commons

IFNB1 interacts with FOXH1 (IntAct) [PMID 33179750]; IFNAR1 (IntAct/DIP/BioGRID/HPRD) [PMID 1834641, 7592797, 10049744, 28514442, 33961781]; IFNAR2 (DIP/HPRD) [PMID 10395669]; ISG15 (HPRD) [PMID 16872604]; ITGAV (IntAct) [PMID 29414325]; ITGB3 (IntAct) [PMID 29414325]; PEX19 (IntAct/BioGRID) [PMID 32296183]; PPM1B (HPRD) [PMID 16872604]; S100A1 (BioGRID) [PMID 33322098]; S100A4 (BioGRID) [PMID 33322098]; S100A6 (BioGRID) [PMID 33322098]; S100B (BioGRID) [PMID 35216109]; S100P (BioGRID) [PMID 31821828]; SMAD4 (IntAct) [PMID 33179750].
IFNB1 is in a complex with IFNAR1 (IntAct/CORUM) [PMID 10049744, 10493588, 14681455, 15561601, 23046138, 30936491]; IFNAR2 (IntAct/CORUM) [PMID 10049744, 10493588, 14681455, 15561601, 23046138, 30936491]; JAK1 (IntAct) [PMID 10049744, 14681455, 15561601, 23046138, 30936491]; TYK2 (IntAct) [PMID 10049744, 14681455, 15561601, 23046138, 30936491].